Organism: Mus musculus
Source: miEAA, GO Annotations indirect mature

microRNAs (47):
mmu-let-7a-5p mmu-let-7b-5p mmu-let-7c-5p mmu-let-7d-5p mmu-let-7e-5p mmu-let-7f-5p mmu-let-7g-5p mmu-let-7i-5p mmu-miR-136-5p mmu-miR-139-5p mmu-miR-149-5p mmu-miR-15a-5p mmu-miR-17-5p mmu-miR-181a-5p mmu-miR-188-3p mmu-miR-190a-5p mmu-miR-1961 mmu-miR-19b-3p mmu-miR-223-3p mmu-miR-26a-5p mmu-miR-26b-5p mmu-miR-297b-3p mmu-miR-301b-3p mmu-miR-3057-3p mmu-miR-3065-5p
mmu-miR-3082-5p mmu-miR-30e-5p mmu-miR-3105-5p mmu-miR-340-5p mmu-miR-361-5p mmu-miR-382-5p mmu-miR-451a mmu-miR-466a-3p mmu-miR-466d-3p mmu-miR-466e-3p mmu-miR-466l-3p mmu-miR-466n-3p mmu-miR-467g mmu-miR-501-5p mmu-miR-5135 mmu-miR-541-5p mmu-miR-665-3p mmu-miR-669f-3p mmu-miR-669m-3p mmu-miR-671-5p mmu-miR-7b-5p mmu-miR-98-5p

microRNA set: nuclear localization sequence binding (GO:0008139)
